Organism: Homo sapiens
Source: DoRothEA
Confidence scale: A (highest, curated) to E (lowest, predicted from motifs or co-expression)

Confidence B, positive mode of regulation (39):
MOV10 BST2 TRIM21 TRIM56 CFB PARP14 IFI35 DTX3L EPSTI1 STAT1 PML EIF2AK2 ATP13A1 SAMD9 PARP10 USF1 CMTR1 SP110 ADAR DDX60L XAF1 PIM1 DHX58 SP140L MYD88
IFIT3 OASL IRF7 OAS3 MX1 IRF1 OAS1 FAM111A PSMB8 ISG15 PARP9 SOCS1 TAP2 OAS2

Transcription factor: STAT2 (signal transducer and activator of transcription 2)
